GO term: innate immune response
Species: Xenopus tropicalis
Database: Gene Ontology annotations
Description: Innate immune responses are defense responses mediated by germline encoded components that directly recognize components of potential pathogens.
Identifier: GO:0045087
Synonyms: innate immunity; nonspecific immune response
Parent terms: is a immune response; is a defense response to symbiont
Child terms with annotated genes: complement activation, lectin pathway (29); innate immune response in mucosa (7); complement activation, alternative pathway (1); response to type I interferon (3); response to type II interferon (4); host-mediated suppression of symbiont invasion (1); antiviral innate immune response (17)
Aspect: biological process
Evidence codes: IBA biological aspect of ancestor; IEA electronic annotation; ISS sequence or structural similarity

Genes annotated directly (3):
- cybc1 (cytochrome b-245 chaperone 1): acts upstream of or within, ISS
- pld3 (phospholipase D family member 3): acts upstream of or within, ISS
- tifa (TRAF-interacting protein with forkhead-associated domain): acts upstream of or within, ISS

Genes annotated directly: acts upstream of or within, IEA (128):
- bpi (bactericidal permeability increasing protein (provisional))
- bpi.4 (bactericidal permeability increasing protein, gene 4)
- bpi5 (bactericidal permeability increasing protein 5)
- bpil (bactericidal permeability increasing protein like)
- card8 (NACHT, LRR and PYD domains-containing protein 1b)
- irak1 (interleukin 1 receptor associated kinase 1)
- irak4 (interleukin 1 receptor associated kinase 4)
- LOC100145779 (bactericidal permeability-increasing protein)
- LOC100485358 (toll-like receptor 2)
- LOC100485927 (toll-like receptor 2 type-2)
- LOC100486775 (E3 ubiquitin-protein ligase TRIM39)
- LOC100487072 (E3 ubiquitin/ISG15 ligase TRIM25)
- LOC100487218 (uncharacterized LOC100487218)
- LOC100488000 (E3 ubiquitin/ISG15 ligase TRIM25)
- LOC100488861 (E3 ubiquitin-protein ligase Midline-1)
- LOC100489068 (E3 ubiquitin-protein ligase TRIM7)
- LOC100489379 (putative tripartite motif-containing protein 75)
- LOC100489639 (E3 ubiquitin-protein ligase TRIM39)
- LOC100489697 (E3 ubiquitin/ISG15 ligase TRIM25)
- LOC100489864 (E3 ubiquitin-protein ligase TRIM7-like)
- LOC100490328 (E3 ubiquitin/ISG15 ligase TRIM25)
- LOC100490339 (uncharacterized LOC100490339)
- LOC100491243 (E3 ubiquitin/ISG15 ligase TRIM25)
- LOC100491764 (E3 ubiquitin/ISG15 ligase TRIM25)
- LOC100491920 (E3 ubiquitin/ISG15 ligase TRIM25)
- LOC100491979 (E3 ubiquitin-protein ligase TRIM7)
- LOC100492519 (uncharacterized LOC100492519)
- LOC100492977 (E3 ubiquitin-protein ligase TRIM11)
- LOC100493150 (E3 ubiquitin/ISG15 ligase TRIM25)
- LOC100493468 (E3 ubiquitin/ISG15 ligase TRIM25)
- LOC100493962 (E3 ubiquitin/ISG15 ligase TRIM25-like)
- LOC100494464 (E3 ubiquitin/ISG15 ligase TRIM25)
- LOC100494585 (E3 ubiquitin/ISG15 ligase TRIM25-like)
- LOC100494780 (E3 ubiquitin/ISG15 ligase TRIM25-like)
- LOC100495443 (E3 ubiquitin/ISG15 ligase TRIM25)
- LOC100495722 (E3 ubiquitin-protein ligase TRIM7)
- LOC100495885 (E3 ubiquitin/ISG15 ligase TRIM25-like)
- LOC100495931 (E3 ubiquitin-protein ligase TRIM7)
- LOC100496194 (E3 ubiquitin/ISG15 ligase TRIM25)
- LOC100496318 (E3 ubiquitin/ISG15 ligase TRIM25)
- LOC100496627 (E3 ubiquitin-protein ligase RNF135)
- LOC100497860 (E3 ubiquitin/ISG15 ligase TRIM25)
- LOC100498172 (E3 ubiquitin-protein ligase TRIM7-like)
- LOC101730305 (E3 ubiquitin/ISG15 ligase TRIM25)
- LOC101730417 (E3 ubiquitin/ISG15 ligase TRIM25)
- LOC101730950 (E3 ubiquitin/ISG15 ligase TRIM25)
- LOC101731211 (E3 ubiquitin/ISG15 ligase TRIM25)
- LOC101731350 (E3 ubiquitin-protein ligase TRIM39)
- LOC101732105 (E3 ubiquitin-protein ligase TRIM7)
- LOC101732196 (apoptosis-associated speck-like protein containing a CARD)
- LOC101732446 (E3 ubiquitin/ISG15 ligase TRIM25)
- LOC101732705 (E3 ubiquitin/ISG15 ligase TRIM25)
- LOC101733194 (uncharacterized LOC101733194)
- LOC101733644 (E3 ubiquitin/ISG15 ligase TRIM25)
- LOC101734035 (E3 ubiquitin/ISG15 ligase TRIM25)
- LOC101734678 (E3 ubiquitin/ISG15 ligase TRIM25-like)
- LOC101734683 (E3 ubiquitin/ISG15 ligase TRIM25)
- LOC105945218 (E3 ubiquitin-protein ligase TRIM39)
- LOC105945624 (tripartite motif-containing protein 60)
- LOC105945814 (uncharacterized LOC105945814)
- LOC105946032 (E3 ubiquitin/ISG15 ligase TRIM25)
- LOC105947074 (E3 ubiquitin-protein ligase TRIM39)
- LOC105947078 (E3 ubiquitin/ISG15 ligase TRIM25-like)
- LOC105947556 (E3 ubiquitin/ISG15 ligase TRIM25-like)
- LOC108644458 (E3 ubiquitin/ISG15 ligase TRIM25)
- LOC108644487 (neurofilament heavy polypeptide-like)
- LOC108644814 (E3 ubiquitin-protein ligase Midline-1)
- LOC108644876 (E3 ubiquitin/ISG15 ligase TRIM25)
- LOC108645149 (E3 ubiquitin-protein ligase Midline-1)
- LOC108645161 (E3 ubiquitin/ISG15 ligase TRIM25)
- LOC116406862 (tripartite motif-containing protein 12A-like)
- LOC116407504 (E3 ubiquitin/ISG15 ligase TRIM25-like)
- LOC116407558 (E3 ubiquitin-protein ligase TRIM39-like)
- LOC116407559 (E3 ubiquitin-protein ligase TRIM39-like)
- LOC116407562 (NACHT, LRR and PYD domains-containing protein 1b allele 3-like)
- LOC116407621 (E3 ubiquitin/ISG15 ligase TRIM25-like)
- LOC116407931 (E3 ubiquitin/ISG15 ligase TRIM25-like)
- LOC116408230 (E3 ubiquitin-protein ligase TRIM7-like)
- LOC116408231 (E3 ubiquitin-protein ligase TRIM7-like)
- LOC116408234 (E3 ubiquitin-protein ligase TRIM7-like)
- LOC116408235 (E3 ubiquitin/ISG15 ligase TRIM25-like)
- LOC116408236 (E3 ubiquitin/ISG15 ligase TRIM25-like)
- LOC116408237 (E3 ubiquitin/ISG15 ligase TRIM25-like)
- LOC116408238 (E3 ubiquitin/ISG15 ligase TRIM25-like)
- LOC116408241 (E3 ubiquitin/ISG15 ligase TRIM25-like)
- LOC116408242 (E3 ubiquitin/ISG15 ligase TRIM25-like)
- LOC116408243 (E3 ubiquitin/ISG15 ligase TRIM25-like)
- LOC116408245 (E3 ubiquitin/ISG15 ligase TRIM25-like)
- LOC116408247 (E3 ubiquitin/ISG15 ligase TRIM25-like)
- LOC116408362 (E3 ubiquitin/ISG15 ligase TRIM25-like)
- LOC116408364 (E3 ubiquitin-protein ligase TRIM39-like)
- LOC116408365 (E3 ubiquitin-protein ligase TRIM7-like)
- LOC116408935 (E3 ubiquitin-protein ligase TRIM62-like)
- LOC116408941 (E3 ubiquitin-protein ligase TRIM7-like)
- MGC79670 (MGC79670 protein)
- mid1l2 (E3 ubiquitin-protein ligase Midline-1-like)
- pglyrp1 (peptidoglycan recognition protein 1)
- pglyrp1l (pglyrp1 protein like gene 1)
- pycard (PYD and CARD domain containing)
- tlr1 (toll-like receptor 1)
- tlr14.2 (toll-like receptor14 isotype 2)
- tlr14.3 (toll-like receptor14 isotype 3)
- tlr2 (toll like receptor 2)
- tlr3 (toll like receptor 3)
- tlr6 (toll like receptor 6)
- traf3 (TNF receptor associated factor 3)
- trim14 (tripartite motif containing 14)
- trim21 (tripartite motif containing 21)
- trim25 (tripartite motif containing 25)
- trim27 (tripartite motif containing 27)
- trim39l (tripartite motif containing 39 like gene 1)
- trim39l.3 (tripartite motif containing 39 like gene 3)
- trim47 (tripartite motif containing 47)
- trim65 (tripartite motif containing 65)
- trim8 (tripartite motif containing 8)
- XB5729271 (novel C3HC4 type (RING finger) and B-box zinc finger protein with SPRY domain)
- XB5729975 (novel C3HC4 type (RING finger) and B-box zinc finger protein with SPRY domain)
- XB5759442 (uncharacterized XB5759442)
- XB5762393 (provisional ortholog of tripartite motif containing 25)
- XB5765006 (provisional ortholog of tripartite motif containing 25)
- XB5772270 (provisional ortholog of tripartite motif containing 25)
- XB5783657 (provisional ortholog of tripartite motif containing 25)
- XB5796700 (provisional ortholog of tripartite motif containing 7)
- XB5836359 (provisional ortholog of tripartite motif containing 25)
- XB5836481 (provisional ortholog of tripartite motif containing 7)
- XB5889249 (provisional ortholog of toll like receptor 1)
- XB5960628 (provisional ortholog of tripartite motif containing 7)
- XB5998702 (provisional ortholog of tripartite motif containing 25)

Genes annotated directly: involved in, IBA (43):
- adam15 (ADAM metallopeptidase domain 15)
- alpk1 (alpha kinase 1)
- ankhd1 (ankyrin repeat and KH domain containing 1)
- ankrd17 (ankyrin repeat domain 17)
- ecsit (ECSIT signalling integrator)
- fcer1g (Fc epsilon receptor Ig)
- ifnl3 (interferon lambda 3 gene 1)
- ifnl3.4 (interferon lambda 3 gene 4)
- LOC100485004 (E3 ubiquitin-protein ligase TRIM39)
- LOC100485429 (E3 ubiquitin-protein ligase TRIM39)
- LOC100487577 (zinc-binding protein A33)
- LOC100488610
- LOC100491906 (E3 ubiquitin-protein ligase TRIM69)
- LOC101734074 (interferon lambda-3)
- LOC116410826
- LOC116410827 (whey acidic protein-like)
- LOC116411653 (retinoic acid receptor responder protein 2-like)
- malt1 (MALT1 paracaspase)
- MGC147490 (uncharacterized protein MGC147490)
- myd88 (myeloid differentiation primary response 88)
- otulin (OTU deubiquitinase with linear linkage specificity)
- ppp1r14b (protein phosphatase 1 regulatory inhibitor subunit 14B)
- ptx3 (pentraxin 3)
- rarres2 (retinoic acid receptor responder (tazarotene induced) 2)
- rel (v-rel avian reticuloendotheliosis viral oncogene homolog)
- rela (RELA proto-oncogene, NF-kB subunit)
- relb (v-rel avian reticuloendotheliosis viral oncogene homolog B)
- ripk2 (receptor interacting serine/threonine kinase 2)
- shfl (shiftless antiviral inhibitor of ribosomal frameshifting)
- sting1 (stimulator of interferon response cGAMP interactor 1)
- traf6 (TNF receptor associated factor 6)
- trim13 (tripartite motif containing 13)
- trim50 (tripartite motif containing 50)
- trim54 (tripartite motif containing 54)
- trim55 (tripartite motif containing 55)
- trim59 (tripartite motif containing 59)
- trim62 (tripartite motif containing 62)
- trim63 (tripartite motif containing 63)
- trim69 (tripartite motif-containing 69 gene 1)
- trim69.2 (tripartite motif containing 69)
- trim72 (tripartite motif containing 72, E3 ubiquitin protein ligase)
- XB5961859 (provisional ortholog of tripartite motif containing 39)
- xnf7 (Nuclear factor 7)

Further genes annotated to more specific terms (60):
- cfb (complement factor B)
- cxcl16 (C-X-C motif chemokine ligand 16)
- dapk1 (death associated protein kinase 1)
- dhx15 (DEAH-box helicase 15)
- dhx58 (DEXH-box helicase 58)
- fcn1 (ficolin 1)
- fcn2 (ficolin 2)
- fcn2l (ficolin 2-like)
- fcn3.2 (ficolin 3 gene 2)
- h2bc11 (H2B clustered histone 11)
- h2bc12 (H2B clustered histone 12)
- h2bc21 (H2B clustered histone 21)
- ifih1 (interferon induced, with helicase C domain 1)
- ifit1b (interferon induced protein with tetratricopeptide repeats 1B)
- ifit5 (interferon induced protein with tetratricopeptide repeats 5)
- ifit5 (provisional) (interferon induced protein with tetratricopeptide repeats 5 (provisional))
- LOC100124781 (ficolin-1)
- LOC100485312 (ficolin-2)
- LOC100485381 (ficolin-1-A-like)
- LOC100485478 (ficolin-1)
- LOC100486481 (interferon-induced protein with tetratricopeptide repeats 5)
- LOC100486954 (interferon-induced protein with tetratricopeptide repeats 5)
- LOC100487106 (interferon-induced protein with tetratricopeptide repeats 5-like)
- LOC100490513
- LOC100493748 (ryncolin-1)
- LOC100495637 (ficolin-1-A-like)
- LOC100496379 (ficolin-1-B)
- LOC100496532 (ficolin-1-B)
- LOC100497570 (ficolin-1)
- LOC100497727 (ficolin-2)
- LOC100498553 (histone H2B 1.1)
- LOC101730243
- LOC101731067 (histone H2B 1.1)
- LOC101731636 (ficolin-1-A-like)
- LOC101733070 (ficolin-1-B-like)
- LOC101733339 (ficolin-1-A)
- LOC101733516 (ryncolin-1)
- LOC101735168 (interferon-induced protein with tetratricopeptide repeats 5)
- LOC105945150 (MORC family CW-type zinc finger protein 3)
- LOC105947509 (ryncolin-1)
- LOC108647843 (ficolin-1-like)
- LOC116406427 (ficolin-1-A-like)
- LOC116406488 (ficolin-1-like)
- LOC116406577 (ficolin-1-B-like)
- LOC116407591 (histone H2B 1.1-like)
- LOC116411489 (ficolin-1-like)
- LOC116411635 (histone H2B 1.1)
- LOC448367 (ficolin-like)
- LOC594984 (ficolin-like)
- MGC107780 (MGC107780 protein)
- MGC107908 (MGC107908 protein)
- MGC108470 (MGC108470 protein)
- morc3 (MORC family CW-type zinc finger 3)
- rigi (RNA sensor RIG-I)
- stat1 (signal transducer and activator of transcription 1)
- stat2 (signal transducer and activator of transcription 2)
- stat4 (signal transducer and activator of transcription 4)
- tmeff1 (transmembrane protein with EGF like and two follistatin like domains 1)
- zbp1 (Z-DNA binding protein 1)
- zdhhc1 (zinc finger DHHC-type containing 1)
